PMC5124559 F7
Homo sapiens, Enrichr library PFOCR Pathways 2023

Study: PMC5124559
Set type: genes read from a pathway figure of a published paper
Resource: https://pfocr.wikipathways.org/

Genes (9):
AR BRCA1 CFI CPN1 CTNNB1 CUBN EP300 HNF1A KLK2
